Organism: Saccharomyces cerevisiae S288C
Source: Saccharomyces Genome Database phenotype annotations (part 8 of 11)

Genes whose perturbation gives this phenotype, continued:
- SOL4: overexpression, systematic mutation set PMID:16455487
- HUR1: null, systematic mutation set, lignocellulosic wheat straw hydrolysate (WSH) PMID:25287021
- POR2: overexpression, systematic mutation set PMID:16455487
- KTI12: null, classical genetics PMID:11296232
- CTH1: null, systematic mutation set, sulfur limitation, gene critical for growth in sulfur-limited medium PMID:40205732
- MRPL3: null, systematic mutation set, lignocellulosic wheat straw hydrolysate (WSH) PMID:25287021
- YDJ1: null, classical genetics PMID:17438278; null, classical genetics, 1/2 YPD, growth almost absent PMID:28766406; reduction of function, classical genetics, 1/2 YPD PMID:28766406; 4 more
- HTA1: overexpression, systematic mutation set PMID:16455487
- SDH3: null, classical genetics PMID:17636259; null, classical genetics, poor growth when URA3 is deleted, but not when prototrophic for uracil PMID:29632376
- NMT1: conditional, classical genetics, permissive temperature (24°C) PMID:8955162; conditional, classical genetics, permissive temperature (30°C), significant growth reduction, that is reversed with the addition of 500 μM myristate PMID:8416952
- RAD33: null, systematic mutation set, sulfur limitation, gene critical for growth in sulfur-limited medium PMID:40205732
- YHR007C-A: null, systematic mutation set, sulfur limitation, gene critical for growth in sulfur-limited medium PMID:40205732
- YOR062C (uncharacterized protein): overexpression, systematic mutation set PMID:16455487
- YAR047C: null, systematic mutation set, nitrogen limitation, gene critical for growth in nitrogen-limited medium PMID:40205732
- YCL001W-B: null, systematic mutation set, nitrogen limitation, gene critical for growth in nitrogen-limited medium PMID:40205732; null, systematic mutation set, sulfur limitation, gene critical for growth in sulfur-limited medium PMID:40205732
- AHP1: null, systematic mutation set, nitrogen limitation, gene critical for growth in nitrogen-limited medium PMID:40205732
- TRK1: null, classical genetics, SDAP agar supplemented with KCl (1 mM) PMID:12535075
- THP3: null, systematic mutation set, sulfur limitation, gene critical for growth in sulfur-limited medium PMID:40205732
- MHO1: null, systematic mutation set, sulfur limitation, gene critical for growth in sulfur-limited medium PMID:40205732
- OPY2: overexpression, systematic mutation set PMID:16455487
- SCJ1: null, systematic mutation set, sulfur limitation, gene critical for growth in sulfur-limited medium PMID:40205732
- VPS70: overexpression, systematic mutation set PMID:16455487; null, systematic mutation set, nitrogen limitation, gene critical for growth in nitrogen-limited medium PMID:40205732; null, systematic mutation set, sulfur limitation, gene critical for growth in sulfur-limited medium PMID:40205732
- DUS1: null, systematic mutation set, sulfur limitation, gene critical for growth in sulfur-limited medium PMID:40205732
- PLB2: null, systematic mutation set, nitrogen limitation, gene critical for growth in nitrogen-limited medium PMID:40205732; null, systematic mutation set, sulfur limitation, gene critical for growth in sulfur-limited medium PMID:40205732
- IES6 (Ies6p): null, systematic mutation set, nitrogen limitation, gene critical for growth in nitrogen-limited medium PMID:40205732
- IMP21: null, systematic mutation set, nitrogen limitation, gene critical for growth in nitrogen-limited medium PMID:40205732
- GAC1: null, systematic mutation set, nitrogen limitation, gene critical for growth in nitrogen-limited medium PMID:40205732
- GIC1: overexpression, systematic mutation set PMID:16455487
- MGM1: overexpression, systematic mutation set PMID:16455487
- YLR202C: overexpression, systematic mutation set PMID:16455487
- ALG11: null, classical genetics PMID:19929855
- ALG6 (dolichyl-P-Glc:Man(9)GlcNAc(2)-PP-dolichol alpha-1,3-glucosyltransferase): null, systematic mutation set, nitrogen limitation, gene critical for growth in nitrogen-limited medium PMID:40205732; null, systematic mutation set, sulfur limitation, gene critical for growth in sulfur-limited medium PMID:40205732
- SPT2: overexpression, systematic mutation set PMID:16455487
- CSC1: overexpression, systematic mutation set PMID:16455487
- YNL108C: overexpression, systematic mutation set PMID:16455487; null, systematic mutation set, nitrogen limitation, gene critical for growth in nitrogen-limited medium PMID:40205732; null, systematic mutation set, sulfur limitation, gene critical for growth in sulfur-limited medium PMID:40205732
- FDO1: null, systematic mutation set, sulfur limitation, gene critical for growth in sulfur-limited medium PMID:40205732
- SUT126: null, classical genetics, YPD PMID:33493158
- ATG29: null, systematic mutation set, nitrogen limitation, gene critical for growth in nitrogen-limited medium PMID:40205732
- CLA4: null, systematic mutation set, nitrogen limitation, gene critical for growth in nitrogen-limited medium PMID:40205732
- FUN19: overexpression, systematic mutation set PMID:16455487
- RIM13: null, systematic mutation set, nitrogen limitation, gene critical for growth in nitrogen-limited medium PMID:40205732; null, systematic mutation set, sulfur limitation, gene critical for growth in sulfur-limited medium PMID:40205732
- ELO2: overexpression, systematic mutation set PMID:16455487; null, classical genetics, significant growth defect PMID:32212314
- TOH1: null, systematic mutation set, sulfur limitation, gene critical for growth in sulfur-limited medium PMID:40205732
- YDR344C: overexpression, systematic mutation set PMID:16455487
- OPI11 (Dubious open reading frame; unlikely to encode a functional protein, based on available experimental and comparative sequence data; largely overlaps verified gene RPL43A/YPR043W; deletion confers sensitivity to GSAO): null, systematic mutation set, sulfur limitation, gene critical for growth in sulfur-limited medium PMID:40205732
- HTZ1: overexpression, systematic mutation set PMID:16455487
- ICY1: overexpression, systematic mutation set PMID:16455487; null, systematic mutation set, sulfur limitation, gene critical for growth in sulfur-limited medium PMID:40205732
- CLB2: overexpression, systematic mutation set PMID:16455487
- RSR1: null, systematic mutation set, nitrogen limitation, gene critical for growth in nitrogen-limited medium PMID:40205732
- TGL2: null, systematic mutation set, nitrogen limitation, gene critical for growth in nitrogen-limited medium PMID:40205732; null, systematic mutation set, sulfur limitation, gene critical for growth in sulfur-limited medium PMID:40205732
- HRD3: overexpression, systematic mutation set PMID:16455487
- NOP13: null, systematic mutation set, nitrogen limitation, gene critical for growth in nitrogen-limited medium PMID:40205732; null, systematic mutation set, sulfur limitation, gene critical for growth in sulfur-limited medium PMID:40205732
- YRR1: overexpression, systematic mutation set PMID:16455487; null, systematic mutation set, nitrogen limitation, gene critical for growth in nitrogen-limited medium PMID:40205732
- CPD1: null, systematic mutation set, sulfur limitation, gene critical for growth in sulfur-limited medium PMID:40205732
- PCP1: null, classical genetics PMID:31441130; reduction of function, classical genetics PMID:31441130; null, systematic mutation set, nitrogen limitation, gene critical for growth in nitrogen-limited medium PMID:40205732
- ASI2: null, systematic mutation set, sulfur limitation, gene critical for growth in sulfur-limited medium PMID:40205732
- SOD1: null, systematic mutation set, lignocellulosic wheat straw hydrolysate (WSH) PMID:25287021; repressible, classical genetics, slow growth PMID:33925940
- NTF2: overexpression, systematic mutation set PMID:16455487
- MDM20: null, classical genetics, permissive temperature (30°C) PMID:12783868
- CTR1: null, homozygous diploid, systematic mutation set, low iron level in media PMID:14594803; null, systematic mutation set, nitrogen limitation, gene critical for growth in nitrogen-limited medium PMID:40205732
- KAP122: overexpression, systematic mutation set PMID:16455487
- SSF2: overexpression, systematic mutation set PMID:16455487
- YNL338W: null, systematic mutation set, lignocellulosic wheat straw hydrolysate (WSH) PMID:25287021
- MGR2: null, systematic mutation set, lignocellulosic wheat straw hydrolysate (WSH) PMID:25287021; null, systematic mutation set, nitrogen limitation, gene critical for growth in nitrogen-limited medium PMID:40205732
- AIM19: overexpression, systematic mutation set PMID:16455487
- CYC1: null, classical genetics, grow extremely slowly; growth partially restored by addition of tryptophan PMID:26546823; null, systematic mutation set, sulfur limitation, gene critical for growth in sulfur-limited medium PMID:40205732
- EMC10: null, systematic mutation set, sulfur limitation, gene critical for growth in sulfur-limited medium PMID:40205732
- GAT2: null, systematic mutation set, nitrogen limitation, gene critical for growth in nitrogen-limited medium PMID:40205732
- MRS2: null, systematic mutation set, sulfur limitation, gene critical for growth in sulfur-limited medium PMID:40205732
- PIG1: overexpression, systematic mutation set PMID:16455487
- ALP1: overexpression, systematic mutation set PMID:16455487; null, systematic mutation set, sulfur limitation, gene critical for growth in sulfur-limited medium PMID:40205732
- SHP1: reduction of function, classical genetics PMID:23275890; null, classical genetics PMID:23418575
- MFT1 (Mft1p): null, systematic mutation set, nitrogen limitation, gene critical for growth in nitrogen-limited medium PMID:40205732; null, systematic mutation set, sulfur limitation, gene critical for growth in sulfur-limited medium PMID:40205732
- RCF2: null, classical genetics PMID:34450214
- SWF1: null, systematic mutation set, lignocellulosic wheat straw hydrolysate (WSH) PMID:25287021
- EST3: null, systematic mutation set, lignocellulosic wheat straw hydrolysate (WSH) PMID:25287021
- ODC1: overexpression, systematic mutation set PMID:16455487
- ISY1: null, systematic mutation set, sulfur limitation, gene critical for growth in sulfur-limited medium PMID:40205732
- CCT6: reduction of function, classical genetics, reduced temperature (15°C), minor growth defect at reduced temperature PMID:9409825; reduction of function, classical genetics, reduced temperature (15°C), moderate growth defect at reduced and elevated temperature PMID:9409825; reduction of function, classical genetics, minor growth defect at all temperatures tested PMID:9409825; 12 more
- ATR1 (borate transporter): null, systematic mutation set, nitrogen limitation, gene critical for growth in nitrogen-limited medium PMID:40205732; null, systematic mutation set, sulfur limitation, gene critical for growth in sulfur-limited medium PMID:40205732
- DSE4: null, systematic mutation set, nitrogen limitation, gene critical for growth in nitrogen-limited medium PMID:40205732; null, systematic mutation set, sulfur limitation, gene critical for growth in sulfur-limited medium PMID:40205732
- YHR130C: null, systematic mutation set, sulfur limitation, gene critical for growth in sulfur-limited medium PMID:40205732
- MIG1: overexpression, systematic mutation set PMID:16455487
- CDC1: overexpression, systematic mutation set PMID:16455487
- MIF2: conditional, classical genetics, permissive temperature (30°C), slow growth PMID:18701705; conditional, classical genetics, permissive temperature (30°C), very slow growth PMID:18701705; reduction of function, classical genetics, growth defect PMID:36736323; 1 more
- MET31 (Met31p): overexpression, systematic mutation set PMID:16455487
- CDC11: overexpression, systematic mutation set PMID:16455487; conditional, classical genetics, permissive temperature (30°C) PMID:31990274
- VAC14: null, systematic mutation set, nitrogen limitation, gene critical for growth in nitrogen-limited medium PMID:40205732; null, systematic mutation set, sulfur limitation, gene critical for growth in sulfur-limited medium PMID:40205732
- DNL4: null, systematic mutation set, nitrogen limitation, gene critical for growth in nitrogen-limited medium PMID:40205732
- YGR273C: overexpression, systematic mutation set PMID:16455487
- BSP1: overexpression, systematic mutation set PMID:16455487; null, systematic mutation set, sulfur limitation, gene critical for growth in sulfur-limited medium PMID:40205732
- YKL091C: null, systematic mutation set, sulfur limitation, gene critical for growth in sulfur-limited medium PMID:40205732
- MRPS17: null, systematic mutation set, nitrogen limitation, gene critical for growth in nitrogen-limited medium PMID:40205732; null, systematic mutation set, sulfur limitation, gene critical for growth in sulfur-limited medium PMID:40205732
- SEC3: conditional, classical genetics, permissive temperature (25°C), growth decreased in rich (YPD) but not in minimal (SD) medium PMID:9247645; conditional, classical genetics, semi-permissive temperature (30°C), growth decreased in rich (YPD) and minimal (SD) medium, although the defect is more severe in YPD PMID:9247645; conditional, classical genetics, permissive temperature (25°C), growth decreased in both rich (YPD) and minimal (SD) medium, although the defect is more severe in Y PMID:9247645; 3 more
- AKL1: overexpression, systematic mutation set PMID:16455487
- BYE1: overexpression, systematic mutation set PMID:16455487
- GTO3: null, systematic mutation set, sulfur limitation, gene critical for growth in sulfur-limited medium PMID:40205732
- CDC73: overexpression, systematic mutation set PMID:16455487
- ATC1: overexpression, systematic mutation set PMID:16455487
- FAR8: null, systematic mutation set, sulfur limitation, gene critical for growth in sulfur-limited medium PMID:40205732
- YGR109W-A: overexpression, systematic mutation set PMID:16455487
- ASE1: overexpression, systematic mutation set, class 1 gene, negatively impacts growth for strains containing two chromosomes, 2B (2-chromosome Boe PMID:39043187
- YMR265C: null, systematic mutation set, sulfur limitation, gene critical for growth in sulfur-limited medium PMID:40205732
- FTH1 (Fth1p): overexpression, systematic mutation set PMID:16455487
- YGR290W: overexpression, systematic mutation set PMID:16455487
- TUB3: null, systematic mutation set, lignocellulosic wheat straw hydrolysate (WSH) PMID:25287021; null, systematic mutation set, nitrogen limitation, gene critical for growth in nitrogen-limited medium PMID:40205732; null, systematic mutation set, sulfur limitation, gene critical for growth in sulfur-limited medium PMID:40205732
- MMS22: null, classical genetics PMID:20832724
- CDC20: repressible, classical genetics PMID:21190544
- GSP1: overexpression, systematic mutation set PMID:16455487
- SAM50: repressible, classical genetics, gene under control of GAL10 promoter, upon shift to galactose-free medium PMID:14685243; null, systematic mutation set, anaerobic conditions (YPD plus ergosterol and Tween-80 in th, heterozygous null mutants were sporulated, dissected, and incubated anaerobically to test growth of  PMID:16630279
- SUT1: overexpression, systematic mutation set PMID:16455487
- RPL24A: overexpression, systematic mutation set PMID:16455487
- INP52: null, systematic mutation set, sulfur limitation, gene critical for growth in sulfur-limited medium PMID:40205732
- HEM25: overexpression, systematic mutation set PMID:16455487
- AFR1: null, systematic mutation set, lignocellulosic wheat straw hydrolysate (WSH) PMID:25287021
- HMS1: overexpression, systematic mutation set PMID:16455487
- SPT3: null, systematic mutation set, lignocellulosic wheat straw hydrolysate (WSH) PMID:25287021
- GAD1: null, systematic mutation set, sulfur limitation, gene critical for growth in sulfur-limited medium PMID:40205732
- YNL194C: overexpression, systematic mutation set PMID:16455487; null, systematic mutation set, nitrogen limitation, gene critical for growth in nitrogen-limited medium PMID:40205732; null, systematic mutation set, sulfur limitation, gene critical for growth in sulfur-limited medium PMID:40205732
- END3: null, systematic mutation set, sulfur limitation, gene critical for growth in sulfur-limited medium PMID:40205732
- CHL1: overexpression, systematic mutation set PMID:16455487
- PRE2: overexpression, systematic mutation set PMID:16455487; reduction of function, classical genetics, impaired growth, even in the absence of stress; further exacerbated in the pre2-S206A,D243A mutant PMID:40140419; reduction of function, classical genetics, impaired growth, even in the absence of stress PMID:40140419; 1 more
- SAE3: null, systematic mutation set, nitrogen limitation, gene critical for growth in nitrogen-limited medium PMID:40205732
- SGS1 (ATP-dependent DNA helicase SGS1): overexpression, systematic mutation set PMID:16455487; null, classical genetics PMID:17765020
- SRF1: null, systematic mutation set, nitrogen limitation, gene critical for growth in nitrogen-limited medium PMID:40205732; null, systematic mutation set, sulfur limitation, gene critical for growth in sulfur-limited medium PMID:40205732
- RPL10: unspecified, classical genetics, similar results with T-ALL associated allele H123P PMID:23263491; reduction of function, classical genetics PMID:28715419
- YCL007C: null, systematic mutation set, nitrogen limitation, gene critical for growth in nitrogen-limited medium PMID:40205732; null, systematic mutation set, sulfur limitation, gene critical for growth in sulfur-limited medium PMID:40205732
- KEL1 (Kel1p): overexpression, systematic mutation set PMID:16455487
- THO1: overexpression, systematic mutation set PMID:16455487; null, systematic mutation set, sulfur limitation, gene critical for growth in sulfur-limited medium PMID:40205732
- GAS1: null, systematic mutation set, lignocellulosic wheat straw hydrolysate (WSH) PMID:25287021
- MSS116: overexpression, systematic mutation set PMID:16455487; null, systematic mutation set, nitrogen limitation, gene critical for growth in nitrogen-limited medium PMID:40205732
- CTK3: null, classical genetics PMID:15520468; null, systematic mutation set, lignocellulosic wheat straw hydrolysate (WSH) PMID:25287021
- YJR056C: null, systematic mutation set, nitrogen limitation, gene critical for growth in nitrogen-limited medium PMID:40205732; null, systematic mutation set, sulfur limitation, gene critical for growth in sulfur-limited medium PMID:40205732
- SEG1: overexpression, systematic mutation set PMID:16455487
- RFU1: null, systematic mutation set, sulfur limitation, gene critical for growth in sulfur-limited medium PMID:40205732
- SAN1: null, systematic mutation set, lignocellulosic wheat straw hydrolysate (WSH) PMID:25287021
- YDL204W-A: null, classical genetics, YPDA PMID:37164009
- YSC83 (Ysc83p): overexpression, systematic mutation set PMID:16455487
- YOR131C: null, systematic mutation set, nitrogen limitation, gene critical for growth in nitrogen-limited medium PMID:40205732
- REE1: null, systematic mutation set, nitrogen limitation, gene critical for growth in nitrogen-limited medium PMID:40205732
- RNH70: null, systematic mutation set, sulfur limitation, gene critical for growth in sulfur-limited medium PMID:40205732
- STP22: null, systematic mutation set, lignocellulosic wheat straw hydrolysate (WSH) PMID:25287021
- NST1: overexpression, systematic mutation set PMID:16455487; overexpression, classical genetics, growth inhibition, especially at 30 deg C PMID:34347506
- MAK5: dominant negative, classical genetics, wild type gene also present; mutant gene expressed from a galactose-inducible promoter PMID:16449635; overexpression, systematic mutation set PMID:16455487
- ATG11: null, systematic mutation set, sulfur limitation, gene critical for growth in sulfur-limited medium PMID:40205732
- HXT9 (hexose transporter HXT9): overexpression, systematic mutation set PMID:16455487
- TFB1: overexpression, systematic mutation set PMID:16455487
- CCT7: overexpression, systematic mutation set PMID:16455487
- YMR155W: null, systematic mutation set, nitrogen limitation, gene critical for growth in nitrogen-limited medium PMID:40205732; null, systematic mutation set, sulfur limitation, gene critical for growth in sulfur-limited medium PMID:40205732
- YPR059C: overexpression, systematic mutation set PMID:16455487
- PRE1: conditional, classical genetics, permissive temperature (30°C), reduction in growth on YPD with more pronounced defect on MV medium PMID:8383129
- RTT10: null, systematic mutation set, sulfur limitation, gene critical for growth in sulfur-limited medium PMID:40205732
- NSR1: null, systematic mutation set, lignocellulosic wheat straw hydrolysate (WSH) PMID:25287021
- YGL024W: null, systematic mutation set, lignocellulosic wheat straw hydrolysate (WSH) PMID:25287021; null, systematic mutation set, nitrogen limitation, gene critical for growth in nitrogen-limited medium PMID:40205732; null, systematic mutation set, sulfur limitation, gene critical for growth in sulfur-limited medium PMID:40205732
- GIM3: null, systematic mutation set, lignocellulosic wheat straw hydrolysate (WSH) PMID:25287021
- YPR099C: null, systematic mutation set, lignocellulosic wheat straw hydrolysate (WSH) PMID:25287021
- EGD1: null, systematic mutation set, nitrogen limitation, gene critical for growth in nitrogen-limited medium PMID:40205732
- LOS1: null, systematic mutation set, nitrogen limitation, gene critical for growth in nitrogen-limited medium PMID:40205732; null, systematic mutation set, sulfur limitation, gene critical for growth in sulfur-limited medium PMID:40205732
- MRP35: null, systematic mutation set, nitrogen limitation, gene critical for growth in nitrogen-limited medium PMID:40205732
- MAG2: null, systematic mutation set, sulfur limitation, gene critical for growth in sulfur-limited medium PMID:40205732
- UBP1: overexpression, classical genetics PMID:30207830
- RPL40B: null, classical genetics, mild growth defect PMID:22995916
- DDR2: null, systematic mutation set, sulfur limitation, gene critical for growth in sulfur-limited medium PMID:40205732
- ERG6: overexpression, systematic mutation set PMID:16455487; null, systematic mutation set, nitrogen limitation, gene critical for growth in nitrogen-limited medium PMID:40205732; null, systematic mutation set, sulfur limitation, gene critical for growth in sulfur-limited medium PMID:40205732
- SWI3: overexpression, systematic mutation set PMID:16455487; null, classical genetics, YPD plate | elevated (37°C) | standard (30°C) PMID:32284172
- SED5: reduction of function, classical genetics PMID:31883188
- RPT6: reduction of function, classical genetics PMID:22493437
- PDH1: null, systematic mutation set, sulfur limitation, gene critical for growth in sulfur-limited medium PMID:40205732
- RRG8: null, systematic mutation set, nitrogen limitation, gene critical for growth in nitrogen-limited medium PMID:40205732
- YBR051W: null, systematic mutation set, nitrogen limitation, gene critical for growth in nitrogen-limited medium PMID:40205732
- YLR434C: null, systematic mutation set, sulfur limitation, gene critical for growth in sulfur-limited medium PMID:40205732
- PFF1: null, systematic mutation set, nitrogen limitation, gene critical for growth in nitrogen-limited medium PMID:40205732
- RCY1: null, large-scale survey, slow growth at 16, 28 and 36 deg C PMID:10407277; null, systematic mutation set, sulfur limitation, gene critical for growth in sulfur-limited medium PMID:40205732
- UBP2: overexpression, classical genetics PMID:19165343
- ISA1: overexpression, systematic mutation set PMID:16455487; null, systematic mutation set, lignocellulosic wheat straw hydrolysate (WSH) PMID:25287021
- HEM13: conditional, large-scale survey, permissive temperature (25°C), slow growth at all temperatures PMID:18439903
- UBP12: overexpression, classical genetics PMID:30207830
- BUD8: overexpression, systematic mutation set PMID:16455487; null, systematic mutation set, nitrogen limitation, gene critical for growth in nitrogen-limited medium PMID:40205732; null, systematic mutation set, sulfur limitation, gene critical for growth in sulfur-limited medium PMID:40205732
- CBP4: overexpression, systematic mutation set PMID:16455487
- NSI1: overexpression, systematic mutation set PMID:16455487
- PLP2: overexpression, systematic mutation set PMID:16455487
- MVP1: null, systematic mutation set, nitrogen limitation, gene critical for growth in nitrogen-limited medium PMID:40205732
- DUG3: null, systematic mutation set, nitrogen limitation, gene critical for growth in nitrogen-limited medium PMID:40205732; null, systematic mutation set, sulfur limitation, gene critical for growth in sulfur-limited medium PMID:40205732
- PSF1: reduction of function, classical genetics PMID:33322195
- MRX7: null, systematic mutation set, nitrogen limitation, gene critical for growth in nitrogen-limited medium PMID:40205732; null, systematic mutation set, sulfur limitation, gene critical for growth in sulfur-limited medium PMID:40205732
- FSH3: overexpression, classical genetics, growth drastically reduced relative to wt PMID:30776074
- TPN1: null, large-scale survey, slow growth at 16, 28 and 36 deg C PMID:10407277; overexpression, systematic mutation set PMID:16455487
- BRP1: null, systematic mutation set, sulfur limitation, gene critical for growth in sulfur-limited medium PMID:40205732
- VTC4: null, systematic mutation set, nitrogen limitation, gene critical for growth in nitrogen-limited medium PMID:40205732
- KIN4: null, systematic mutation set, nitrogen limitation, gene critical for growth in nitrogen-limited medium PMID:40205732
- YIL046W-A: null, systematic mutation set, sulfur limitation, gene critical for growth in sulfur-limited medium PMID:40205732
- DCN1: null, systematic mutation set, nitrogen limitation, gene critical for growth in nitrogen-limited medium PMID:40205732
- RKR1: null, systematic mutation set, sulfur limitation, gene critical for growth in sulfur-limited medium PMID:40205732
- THP2: null, systematic mutation set, lignocellulosic wheat straw hydrolysate (WSH) PMID:25287021
- YDL034W: overexpression, systematic mutation set PMID:16455487
- LEE1: overexpression, systematic mutation set PMID:16455487
- YJL064W: overexpression, systematic mutation set PMID:16455487
- HOS3 (histone deacetylase): null, systematic mutation set, nitrogen limitation, gene critical for growth in nitrogen-limited medium PMID:40205732; null, systematic mutation set, sulfur limitation, gene critical for growth in sulfur-limited medium PMID:40205732
- GIP4: overexpression, systematic mutation set PMID:16455487
- YTA12: null, systematic mutation set, sulfur limitation, gene critical for growth in sulfur-limited medium PMID:40205732
- TIM17: reduction of function, classical genetics, both fermentable and nonfermentable carbon sources PMID:15618217; overexpression, systematic mutation set PMID:16455487; reduction of function, classical genetics, severe growth defect PMID:37344598; 1 more
- AVT2: overexpression, systematic mutation set PMID:16455487
- YNL198C: null, systematic mutation set, lignocellulosic wheat straw hydrolysate (WSH) PMID:25287021; null, systematic mutation set, nitrogen limitation, gene critical for growth in nitrogen-limited medium PMID:40205732
- REF2: null, classical genetics PMID:7862160; null, systematic mutation set, lignocellulosic wheat straw hydrolysate (WSH) PMID:25287021
- SPG3: null, systematic mutation set, sulfur limitation, gene critical for growth in sulfur-limited medium PMID:40205732
- PDR17: null, systematic mutation set, nitrogen limitation, gene critical for growth in nitrogen-limited medium PMID:40205732
- HXT8: null, systematic mutation set, nitrogen limitation, gene critical for growth in nitrogen-limited medium PMID:40205732
- PGM2: null, systematic mutation set, nitrogen limitation, gene critical for growth in nitrogen-limited medium PMID:40205732; null, systematic mutation set, sulfur limitation, gene critical for growth in sulfur-limited medium PMID:40205732
- YJR015W: null, systematic mutation set, sulfur limitation, gene critical for growth in sulfur-limited medium PMID:40205732
- PLM2: null, systematic mutation set, nitrogen limitation, gene critical for growth in nitrogen-limited medium PMID:40205732; null, systematic mutation set, sulfur limitation, gene critical for growth in sulfur-limited medium PMID:40205732
- FYV6: null, systematic mutation set, lignocellulosic wheat straw hydrolysate (WSH) PMID:25287021
- TAF14: null, classical genetics PMID:16648643
- BBP1: dominant negative, classical genetics, strong inhibition of cell growth PMID:14767068; overexpression, classical genetics, strong inhibition of cell growth PMID:14767068; overexpression, classical genetics, weak but significant growth inhibition PMID:14767068
- GGA2: null, systematic mutation set, lignocellulosic wheat straw hydrolysate (WSH) PMID:25287021
- ADI1: null, systematic mutation set, sulfur limitation, gene critical for growth in sulfur-limited medium PMID:40205732
- PFU1: null, systematic mutation set, nitrogen limitation, gene critical for growth in nitrogen-limited medium PMID:40205732
- ALE1: null, systematic mutation set, nitrogen limitation, gene critical for growth in nitrogen-limited medium PMID:40205732
- SPT8 (SAGA complex subunit SPT8): overexpression, systematic mutation set PMID:16455487; null, systematic mutation set, sulfur limitation, gene critical for growth in sulfur-limited medium PMID:40205732
- SOK2 (Sok2p): overexpression, systematic mutation set PMID:16455487
- MF(ALPHA)2: null, systematic mutation set, nitrogen limitation, gene critical for growth in nitrogen-limited medium PMID:40205732
- UBP8: null, systematic mutation set, nitrogen limitation, gene critical for growth in nitrogen-limited medium PMID:40205732; null, systematic mutation set, sulfur limitation, gene critical for growth in sulfur-limited medium PMID:40205732
- MDG1: null, systematic mutation set, nitrogen limitation, gene critical for growth in nitrogen-limited medium PMID:40205732; null, systematic mutation set, sulfur limitation, gene critical for growth in sulfur-limited medium PMID:40205732

Phenotype: vegetative growth: decreased
Growth under standard culture conditions (liquid or solid media).
Child terms with annotated genes: vegetative growth: decreased (glucose) (1); vegetative growth: decreased (5-hydroxymethylfurfural | acetic acid | furfural) (214); vegetative growth: decreased (phenylalanine) (1); vegetative growth: decreased (D-glucose) (1); vegetative growth: decreased (paraquat) (1); vegetative growth: decreased (iron(2+) sulfate) (1); vegetative growth: decreased (tyrosine) (1); vegetative growth: decreased (sirolimus) (2); vegetative growth: decreased (sodium chloride) (2); vegetative growth: decreased (D-serine) (1); vegetative growth: decreased (lithium chloride) (1); vegetative growth: decreased (6-azauracil) (1); vegetative growth: decreased (cadmium(2+)) (1); vegetative growth: decreased (thiamine(1+)) (1); vegetative growth: decreased (zinc dichloride) (2); vegetative growth: decreased (oleate) (1)
